Organism: Homo sapiens
Source: Enrichr library Tissue Protein Expression from ProteomicsDB
Set type: proteins with high abundance in a cell line or tissue by mass spectrometry
Resource: https://www.proteomicsdb.org/

Genes (301):
MINDY4B, TLCD4, VLDLR, LRRN4, PTGIS, ZNRF2, MCRS1, ZSWIM5, PGAP1, TFPI, KIAA1328, OSMR, TMEM229B, ESAM, IFITM3, SUZ12, MYL6B, KIF21A, CD84, ARL6IP6, FBXO15, APBB1IP, SHCBP1, PARD3B, CDK10,
SLC48A1, ARL5A, NOPCHAP1, ANK2, INA, LRRIQ4, CLRN2, SYNJ1, CCNQ, OTOA, HAVCR1, JHY, BSN, TM4SF18, HDAC5, TRIM22, SURF6, SNRNP27, CRIM1, PHF21A, PHLDA1, ZNF43, DNTT, FANCA, NCAPH2,
IGSF9, TRUB1, LRRC56, FRMD4B, SMG6, TWSG1, COP1, CHD5, PIGB, SLC7A9, KIFC3, FMNL2, ZNF248, ANGPT4, DTL, ZMYND19, ZNF35, ZNFX1, DESI1, SFI1, FASTKD1, ELOVL7, CMTM3, PPP6R2, ASCC1,
AFAP1L2, TMPRSS11E, WBP4, TMEM151A, HHIP, SNX14, BRIP1, TIPE1, IFNGR2, DVL2, NDN, ANKRD2, TXNL4B, GLDC, ZEB1, ISY1, RBCK1, RARRES2, USP13, TMEM208, TCF20, NLGN2, GFRA1, IDUA, CETP,
POLM, DNASE1L3, PAK1IP1, CWC22, IFI44, TOPORS, DGKA, PREPL, KDM5A, KCNH7, SOWAHC, NLRP6, DSCAML1, SRGAP1, IGSF1, SCIN, SNRPB, NEK6, GPR137B, ESPNL, GPR173, CDADC1, COL8A1, D2HGDH, FAM182A,
VTI1A, PACSIN1, ZNF518B, MUC19, BEND5, EEF2K, LPIN3, EFCAB5, STARD3NL, GDE1, KCNJ16, FAM120AOS, HERC5, ROR2, PLCB4, FOXP1, TRIM67, ORC6, MAPK11, CNEP1R1, GALNT12, MBOAT1, SERTAD4, PEG10, GIT2,
TBCCD1, CLCNKB, TGFA, OSR2, CYBB, ITGA4, C9orf152, SLC4A4, LCMT2, PMS2, SETD2, ZCCHC8, ZNF777, ZNHIT3, CREBZF, FRMPD4, TTC7A, BCAT1, ABTB2, PADI3, SEMA3C, ABCC8, EPHB1, MPP7, SORBS2,
ZNF862, RRAD, CDC42BPA, HOGA1, NR2C2, KIF18A, SLFN11, TUT1, MPEG1, RASAL1, CLK1, TTC29, ZNF621, TTC13, UROS, ZNF407, ABCC3, ACAP1, BEGAIN, POGLUT2, DDC, CSTF2T, FABP3, PUS7L, UGGT2,
ERCC5, LCE3D, ELAPOR1, FAT1, THAP12, SLC39A10, IL31, GBP6, LY75, PNRC1, BCL2, HTR3A, CUBN, CD72, DROSHA, CRYM, CABIN1, EHBP1L1, SMG7, UXS1, LYRM1, RHOBTB3, TICAM1, CAMKK1, SLC8A1,
TASOR, PCSK4, ZNF608, RBM12B, KIAA1210, DOP1B, DNASE1, PLPP3, SMYD3, MED13L, GLIPR1, PLCD3, CYRIA, DOCK2, CASP2, POF1B, TYR, TSPAN8, LEPROT, RASAL2, IKZF2, ABCC10, PFN3, STXBP4, RNF13,
DDX60, RETREG2, PPP4R4, NLRP4, RAP1B, FAM184B, HPCAL4, EPHA7, USP49, OR2AJ1, ME3, TPK1, PCDHAC2, PARD3, MAP3K9, OGFRL1, TNFRSF10B, GALNT14, MXRA5, PDZK1IP1, MYOM3, FXYD2, DSE, PRDM2, ABCA4,
BAZ2A, STX2, SEPTIN1, ARHGEF11, KLHL36, RASA3, CASP8AP2, SPATA7, FAM117B, DOCK8, PKD2, RNF168, RNF123, DNAH11, TXNDC2, EML6, ECT2L, RAB19, EBPL, NOS2, CACNA1S, ST3GAL4, CLDN16, DENND1A, ANTKMT,
CDK5RAP1

Set: ACHN cell
